Organism: Sus scrofa
Source: Gene Ontology annotations
Aspect: molecular function
Evidence codes: IEA electronic annotation

Genes annotated directly (1):
- PSAP (prosaposin): enables, IEA

GO term: ganglioside GM2 binding
Binding to ganglioside GM2.
Identifier: GO:1905574
Parent terms: is a carboxylic acid binding; is a ganglioside binding
